# Fanconi anemia complementation group A

Organism: Xenopus tropicalis
Source: Alliance of Genome Resources disease annotations
Evidence codes: IEA electronic annotation

A Fanconi anemia that has material basis in homozygous or compound heterozygous mutation in the FANCA gene on chromosome 16q24.

Associated genes (1):
- fanca (FA complementation group A): implicated via orthology, IEA based on FANCA (Hsa), Fanca (Mmu)

Identifier: DOID:0111095
Synonyms: FANCA; FANCA-RELATED CONDITION; FANCONI ANEMIA, GROUP A
Parent terms: is a autosomal recessive disease; is a Fanconi anemia
